# autosomal recessive centronuclear myopathy

Organism: Homo sapiens
Source: Alliance of Genome Resources disease annotations
Evidence codes: IEA electronic annotation

A centronuclear myopathy that has material basis in autosomal recessive inheritance.

Associated genes (1):
- GFER (growth factor, augmenter of liver regeneration): implicated via orthology, IEA based on ERV1 (Sce)

Further genes annotated to more specific terms (5):
- AMPH (amphiphysin)
- BIN1 (bridging integrator 1)
- BIN2 (bridging integrator 2)
- MAP3K20 (mitogen-activated protein kinase kinase kinase 20)
- SPEG (striated muscle enriched protein kinase)

Identifier: DOID:0111216
Synonyms: AR-CNM; centronuclear myopathy, recessive; myotubular myopathy, autosomal recessive
Parent terms: is a autosomal recessive disease; is a centronuclear myopathy; is a congenital structural myopathy
Child terms with annotated genes: centronuclear myopathy 2 (3); centronuclear myopathy 6 with fiber-type disproportion (1); centronuclear myopathy 5 (1)
